# dve (defective proventriculus)

Organism: Drosophila melanogaster
Source: TFLink, small-scale evidence

Targets (4):
- dve (defective proventriculus): electrophoretic mobility shift assay [REDfly]; PMID 28126841, 20965965; electrophoretic mobility shift assay [REDfly]; PMID 28126841, 20965965
- Rh3 (Rhodopsin 3): electrophoretic mobility shift assay [REDfly]; PMID 20965965, 21663797
- Rh5 (Rhodopsin 5): electrophoretic mobility shift assay [REDfly]; PMID 20965965, 21663797
- Rh6 (Rhodopsin 6): electrophoretic mobility shift assay [REDfly]; PMID 20965965, 21663797
